Organism: Homo sapiens
Source: ChEA3 tissue library, upper GI
Content: genes co-expressed with the factor in samples of this tissue

Co-expressed genes (300):
EEF1GP4, FTH1P4, DCLK3, RP11-941H19.2, RP11-220I1.4, RP11-501C14.9, SAMM50, RP1-99E18.2, TMEM81, ISM2, HNRNPA1P55, RP11-6C10.1, TAS2R10, GAPDHP70, AC006445.6, HES5, RP11-70F11.2, RP11-47F1.1, RP11-49P4.7, RP11-107F6.4, OLIG3, RP11-51C14.1, RP4-640E24.1, CACYBPP2, TBCAP2,
RP11-1079K10.1, ZNF573, RP3-401D24.1, MTND5P28, RP11-12M9.4, NDUFB4P3, SLC39A12, PPM1E, CTC-512J12.7, AC087163.2, THRAP3P1, PTPRN, ELOBP1, TEKT2, TUBBP8, CTD-2158P22.4, PTGR2, TMEM200C, HNRNPCP3, ZFYVE9P1, RP11-439L8.2, ZNF771, SEPTIN7P8, ZNF628, NFU1P2,
FTLP1, SLCO1C1, CNOT6, APOBEC3H, MTERF4, SCT, DNAAF3, RPL7P38, AC004967.7, SPATC1L, CXXC4, BRINP1, RAB17, PPP2R3C, CAMK1G, RPS18P1, RP11-463D19.2, ABCC13, CUZD1, RP1-292B18.1, RP11-433A19.2, BRSK2, RANP4, RP11-312A15.3, RP11-925D8.1,
CPSF3, PAM16, RPL7AP28, CDH9, RP11-874G11.1, RP11-475I24.1, MESP1, INTS4, MTCYBP12, CFAP53P1, HSD17B10, RP5-1099D15.1, NPIPB7, F13B, ST8SIA3, PMCHL1, NPM1P37, AC068522.4, ZNF567, DYNLT4, MTND4P16, PIRT, CALHM3, LYPD6, HNRNPKP4,
DAP3P1, RPS6P21, CYP51A1P2, RP11-351O1.3, AMY1C, AKR1B1P7, RP11-587D21.1, NONOP2, RPL21P47, HSF1, GTF2H2C_2, CSNK1E, ZBTB2, NPM2, UBL4A, TET1P1, PPM1G, NODAL, PLAC1, DHRS4L1, SLCO1B7, C1QTNF8, RP11-57C19.6, RPS27P25, AC017078.1,
RPL7P17, RP11-1212A22.7, PTMAP6, RP11-244E17.1, LRRC37A12P, CTD-2026G22.1, ANKRD19P, CTB-2L9.1, CFL1, PAX8, TPT1P11, VN1R31P, RABL2A, RP11-311P8.2, CPZ, IGF2BP3, RP11-641C17.4, ATP2B3, CYS1, RP11-271K11.5, UNC79, CTB-50E14.5, RP11-546B8.3, PECAM1, XKR4,
SNAP25, RP11-530A18.1, CEP89, RP1-168P16.3, SLC25A41, PRDX5, PIN4P1, ATP6V1G2, FAIM2, PCDHA12, FIMP1, NDUFC2, RP11-357G3.2, GOLT1A, RP11-289K10.1, VPS16, SKIDA1, SPEF1, DNAJC24, AC010091.1, SYT1, EEF1A1P15, KCNH1, SNRPN, TPRX1,
RPL34P34, RP11-341N2.5, COX5B, ZHX1-C8orf76, RPL7AP73, ATP5MJ, ACOT4, RPL15P20, HNRNPA1P40, KRT1, COX5A, MTND5P26, ATE1, BCAS2P2, PCDHA14, TBC1D30, ANKRD13B, BCLAF1P1, MBD6, RFC4, CYREN, PTH2R, RPL21P4, CYP4F30P, TRNAU1AP,
FCF1P7, TCAF1, ITGB1BP2, CEP97, CSNK1A1L, GSTT1, KCNK12, RP11-178C3.1, DTNBP1, POU2AF2, APOBEC2, EXOC3L1, KY, PSMD11, CENPS, NFATC2IP, STKLD1, TRIM68, AP2M1, ABRACL, ANGPT1, CTD-2301A4.3, LRRN2, ILF3, PYGO2,
TDG, LRP12, DLX6, RPS6P20, ERGIC3, HMSD, ZNF251, OR7E55P, PSMD8, RMDN2, PLIN3, RP11-1275J23.3, OFD1P6Y, STOX2, TMTC4, DYNLRB1, RPL12P11, KCNMB4, OR7E148P, DCPS, PRKG2, SDHAF4, NELL2, FAM162B, LTV1,
VSTM2L, TMEM132E, ATP2B2, AC017080.1, PPP2R2B, ZNF580, KCNS3, CCDC171, C11orf16, TRAPPC2L, AC006386.1, AC012005.1, ASMT, UBE2A, PPIAL4F, RPL17P45, DLX2, SSU72, MRFAP1, CSPP1, FHIT, PODXL2, AGK, RGSL1, CBX3,
PEX5L, TUBB1, FANCB, RP11-313P13.4, VPS33A, STX16, LSM14B, PDHB, RP11-1021N1.1, PAK5, IFT20, MATN1, SPINDOC, SPTBN4, C8orf58, DCTN6, ALKBH3, EARS2, PPP2CA, SPSB4, VWC2L, PSMC1P5, HDAC8, AC005262.4, CBARP

Transcription factor: ZSCAN21 (zinc finger and SCAN domain containing 21)
